Organism: Candida albicans SC5314
Source: Gene Ontology annotations
Aspect: biological process
Evidence codes: IBA biological aspect of ancestor; IEA electronic annotation

Genes annotated directly (4):
- CAALFM_C100510WA (3-methyl-2-oxobutanoate hydroxymethyltransferase): involved in, IBA
- CAALFM_C105990CA (uncharacterized protein): acts upstream of or within, IEA
- CAALFM_C505140WA (2-dehydropantoate 2-reductase): acts upstream of or within, IEA
- PAN6 (pantoate--beta-alanine ligase): involved in, IBA

GO term: pantothenate biosynthetic process
The chemical reactions and pathways resulting in the formation of pantothenate, the anion of pantothenic acid. It is a B complex vitamin that is a constituent of coenzyme A and is distributed ubiquitously in foods.
Identifier: GO:0015940
Synonyms: pantothenate anabolism; pantothenate biosynthesis; pantothenate formation; pantothenate synthesis; vitamin B5 biosynthesis; vitamin B5 biosynthetic process
Parent terms: is a pantothenate metabolic process; is a water-soluble vitamin biosynthetic process; is a modified amino acid biosynthetic process; is a monocarboxylic acid biosynthetic process
